regulation of mRNA stability involved in response to stress
Mus musculus, Gene Ontology annotations

Any process that modulates the propensity of mRNA molecules to degradation that is part of a change in state or activity of a cell as a result of an exogenous disturbance.

Identifier: GO:0010610
Parent terms: is a regulation of mRNA stability; part of cellular response to stress
Aspect: biological process
Evidence codes: IEA electronic annotation; ISO sequence orthology; ISS sequence or structural similarity

Genes annotated directly (1):
- Igf2bp1 (insulin-like growth factor 2 mRNA binding protein 1): involved in, ISS; IEA; ISO
